Organism: Homo sapiens
Source: miEAA, miRPathDB GO Biological process mature

microRNAs (5):
hsa-miR-6126, hsa-miR-494-3p, hsa-miR-148a-3p, hsa-miR-181a-5p, hsa-miR-29a-3p

microRNA set: spleen development
